GO term: unmodified histone reader activity
Species: Homo sapiens
Database: Gene Ontology annotations
Description: A histone reader that specifically binds either to an unmodified histone.
Identifier: GO:0140063
Parent terms: is a histone reader activity
Aspect: molecular function
Evidence codes: IDA direct assay

Genes annotated directly (1):
- BRD1 (bromodomain containing 1): enables, IDA PMID:21880731
